# Dimethylthiambutene Action Pathway

Organism: Homo sapiens
Source: SMPDB, Enrichment Map gene sets

Genes (30):
- GRIN3A (glutamate ionotropic receptor NMDA type subunit 3A)
- SCN1B (sodium voltage-gated channel beta subunit 1)
- KCND2 (potassium voltage-gated channel subfamily D member 2)
- ATP1B3 (ATPase Na+/K+ transporting subunit beta 3)
- ATP1A2 (ATPase Na+/K+ transporting subunit alpha 2)
- CHRNB2 (cholinergic receptor nicotinic beta 2 subunit)
- FXYD2 (FXYD domain containing ion transport regulator 2)
- SLC6A4 (solute carrier family 6 member 4)
- CACNA1A (calcium voltage-gated channel subunit alpha1 A)
- CACNA2D2 (calcium voltage-gated channel auxiliary subunit alpha2delta 2)
- SCN10A (sodium voltage-gated channel alpha subunit 10)
- PCSK2 (proprotein convertase subtilisin/kexin type 2)
- OPRM1 (opioid receptor mu 1)
- SLC6A3 (solute carrier family 6 member 3)
- CHRNA4 (cholinergic receptor nicotinic alpha 4 subunit)
- ADRA1A (adrenoceptor alpha 1A)
- ATP1B2 (ATPase Na+/K+ transporting subunit beta 2)
- HTR1A (5-hydroxytryptamine receptor 1A)
- POMC (proopiomelanocortin)
- ATP1A3 (ATPase Na+/K+ transporting subunit alpha 3)
- ATP1B1 (ATPase Na+/K+ transporting subunit beta 1)
- SLC6A2 (solute carrier family 6 member 2)
- CACNB1 (calcium voltage-gated channel auxiliary subunit beta 1)
- GRIN1 (glutamate ionotropic receptor NMDA type subunit 1)
- DRD1 (dopamine receptor D1)
- KCNIP2 (potassium voltage-gated channel interacting protein 2)
- ATP1A4 (ATPase Na+/K+ transporting subunit alpha 4)
- GRIN2A (glutamate ionotropic receptor NMDA type subunit 2A)
- ATP1A1 (ATPase Na+/K+ transporting subunit alpha 1)
- ATP1B4 (ATPase Na+/K+ transporting family member beta 4)

Identifier: SMP0000680
